# Conventional dendritic cell 1(cDC1), Skin

Organism: Homo sapiens
Source: CellMarker 2.0
Tissue: Skin
Condition: normal

Marker genes (3):
- CLEC9A (C-type lectin domain containing 9A): experiment (PMID 33053333)
- IRF8 (interferon regulatory factor 8): experiment (PMID 33053333)
- WDFY4 (WDFY family member 4): experiment (PMID 33053333)

Papers: Second-Strand Synthesis-Based Massively Parallel scRNA-Seq Reveals Cellular States and Molecular Features of Human Inflammatory Skin Pathologies. Immunity 2020 (PMID 33053333)
